Disease: Recurrent Lymphoma
Species: Homo sapiens
Database: DisGeNET, all sources
UMLS: C4525062
Class: Neoplastic Process

Score below 0.1, mostly text-mined (6):
MS4A1, CSF3, CD55, IGH, SMUG1, KRT20
